molybdopterin synthase complex
Arabidopsis thaliana, Gene Ontology annotations

A heterotetrameric protein complex that catalyses sulfur transfer from the sulfur carrier subunit of molybdopterin synthase to precursor Z to synthesize molybdopterin as part of molybdopterin cofactor (Moco) biosynthesis. In E. coli the subunits are MoaE and MoaD; in human, MOCS2B and MOCS2A. Moco biosynthesis and its constituent molecules are evolutionarily conserved.

Identifier: GO:1990140
Synonyms: molybdopterin converting factor complex; MPT synthase complex
Parent terms: is a sulfurtransferase complex
Aspect: cellular component
Evidence codes: IEA electronic annotation; ISS sequence or structural similarity

Genes annotated directly (2):
- CNX7 (co-factor for nitrate, reductase and xanthine dehydrogenase 7): part of, ISS; IEA
- AT2G43760 (molybdopterin biosynthesis MoaE family protein): part of, IEA; ISS
